28640911
Homo sapiens, miEAA, miRBase Pubmed precursor

microRNAs (2):
- hsa-mir-12136
- hsa-mir-12135
